calmodulin-activated dual specificity 3',5'-cyclic-GMP, 3',5'-cyclic-AMP phosphodiesterase activity
Sus scrofa, Gene Ontology annotations

Catalysis of the reactions: 3',5'-cyclic AMP + H2O = AMP + H+ and 3',5'-cyclic GMP + H2O = GMP + H+; this activity is activated by binding to calcium-bound calmodulin.

Identifier: GO:0004117
Parent terms: is a 3',5'-cyclic-AMP phosphodiesterase activity; is a 3',5'-cyclic-GMP phosphodiesterase activity
Aspect: molecular function
Evidence codes: IBA biological aspect of ancestor; IEA electronic annotation

Genes annotated directly (1):
- PDE1A (phosphodiesterase 1A): enables, IBA; IEA
